Organism: Rattus norvegicus
Source: Gene Ontology annotations
Aspect: biological process
Evidence codes: IEP expression pattern; ISO sequence orthology

Genes annotated directly (4):
- Arx (aristaless related homeobox): acts upstream of or within, ISO
- Nkx2-1 (NK2 homeobox 1): acts upstream of or within, ISO | involved in, ISO
- Kcnc1 (potassium voltage-gated channel subfamily C member 1): involved in, IEP PMID:10482766
- Kcnc2 (potassium voltage-gated channel subfamily C member 2): involved in, IEP PMID:10482766

GO term: globus pallidus development
The progression of the globus pallidus over time from its initial formation until its mature state. The globus pallidus is one of the basal ganglia involved with control of voluntary movement in the brain.
Identifier: GO:0021759
Synonyms: pallidum development
Parent terms: is a neural nucleus development; part of diencephalon development
